lysosome
Mus musculus, Gene Ontology annotations

A small lytic vacuole that has cell cycle-independent morphology found in most animal cells and that contains a variety of hydrolases, most of which have their maximal activities in the pH range 5-6. The contained enzymes display latency if properly isolated. About 40 different lysosomal hydrolases are known and lysosomes have a great variety of morphologies and functions.

Identifier: GO:0005764
Parent terms: is a lytic vacuole
Child terms with annotated genes: lysosomal membrane (354); primary lysosome (25); secondary lysosome (28); endolysosome (19); mast cell granule (7); lysosomal lumen (34); cytolytic granule (24); UDP-N-acetylglucosamine-lysosomal-enzyme N-acetylglucosaminephosphotransferase complex (2)
Aspect: cellular component
Evidence codes: EXP inferred from experiment; IBA biological aspect of ancestor; IDA direct assay; IEA electronic annotation; IMP mutant phenotype; ISA sequence alignment; ISO sequence orthology; ISS sequence or structural similarity; TAS traceable author statement

Genes annotated directly (168):
- Abca5: located in, IDA PMID:15870284
- Abcb9: located in, ISS; IEA; ISO; ISO PMID:10748049
- Acp2: is active in, IBA | located in, IDA (part of peritoneal macrophage) PMID:11168643; IMP PMID:11731469; ISO; IEA
- Acp5: located in, IDA PMID:10639488; IDA (part of peritoneal macrophage) PMID:11168643; IMP PMID:11731469; IEA
- Aga: is active in, IBA | located in, IDA PMID:29514215; IEA; ISO
- Ank2: located in, EXP PMID:27718357; IEA
- Ank3: located in, EXP PMID:9060470; IEA
- App: colocalizes with, ISO
- Arl8b: located in, IDA PMID:25637027; IEA; ISO
- Arsa: located in, ISS; IEA
- Arsb: is active in, IDA PMID:30075049 | located in, EXP PMID:19536613; IEA
- Arsg: located in, IDA PMID:25135642; ISS; IEA; ISO
- Asah1: located in, IEA; ISS; ISO
- Atp6v1a: located in, EXP PMID:31786107
- Bace1: located in, EXP PMID:25592972; ISS; IEA; ISO
- Bbc3: colocalizes with, ISO
- Bloc1s2: is active in, IMP PMID:27719760
- Borcs5: is active in, IMP PMID:32553155
- Borcs7: is active in, IMP PMID:30067980
- Capn1 (calpain 1): located in, IDA (part of mammary gland) PMID:22555453
- Capn2: located in, IDA (part of mammary gland) PMID:22555453
- Cd1d1: located in, IDA (part of fibroblast) PMID:11754812; IDA (part of B cell) PMID:11754812; IDA (part of B cell) PMID:14557411; ISS; 1 more
- Cd300ld3: located in, IDA (part of macrophage) PMID:21940676; IEA
- Cd63: located in, IDA PMID:14668490; IDA PMID:27435297
- Cd68: located in, IDA (part of peritoneal macrophage) PMID:21572087; IEA
- Cd74 (CD74 antigen (invariant polypeptide of major histocompatibility complex, class II antigen-associated)): located in, EXP PMID:11483509; IDA PMID:11854359; IDA PMID:15294975; IDA PMID:11483509; 2 more
- Chmp2b: colocalizes with, IEA; ISO
- Cln3: is active in, IBA | located in, IDA PMID:11590129; IDA (part of granule cell; part of cerebellum) PMID:15588329; IDA (part of liver) PMID:16714284; IDA PMID:19941651; 2 more
- Cln5: located in, IDA (part of neuron; part of hippocampus) PMID:15207259; IDA PMID:19941651; EXP PMID:20052765; IDA PMID:29514215; 3 more
- Col6a1: is active in, IDA PMID:28604699
- Cpq: located in, IDA PMID:29514215; ISS; IEA; ISO
- Creg1: located in, IDA PMID:33966596; IEA
- Cst7: is active in, IBA | located in, IMP PMID:15212960; IEA; ISO
- Ctns: located in, IDA PMID:12370309; IEA; ISO; ISO PMID:18337546
- Cts7: located in, IDA (part of trophoblast giant cell) PMID:18776147; IEA
- Ctsb: is active in, IBA | located in, IDA PMID:12782676; IDA PMID:9034150; IEA; ISO
- Ctsd: is active in, IBA | located in, IDA (part of ciliated epithelial cell; part of epididymis) PMID:10591619; IDA PMID:12676993; IDA (part of columnar/cuboidal epithelial cell) PMID:12775715; IDA PMID:15452145; 8 more
- Ctsk: located in, IDA PMID:12782676; IDA PMID:29514215; IEA; ISO
- Ctsl: located in, IDA PMID:11023992; IDA PMID:11483509; IDA PMID:12782676; IDA PMID:15099520; 2 more
- Ctsr: located in, IEA; ISA PMID:11004518
- Ctss: located in, IDA PMID:11854359; IDA PMID:29514215; ISS; IEA; 1 more
- Cxcr4: colocalizes with, ISO | located in, ISS; IEA; ISO
- Cyb561a3: located in, IDA PMID:16996694
- Dbndd2: is active in, IDA PMID:18096156
- Dnase2a: located in, TAS PMID:11375492; IDA PMID:23516607; IEA; ISO
- Dnm1l: located in, EXP PMID:29853636; IEA
- Dpp7: is active in, IBA | located in, IDA PMID:29514215; IEA
- Elapor1: colocalizes with, IBA; ISO
- Epdr1 (ependymin related 1): is active in, IBA | located in, IDA PMID:16954209; IDA PMID:29514215; IEA; ISO
- Fgfr3: located in, IDA (part of chondrocyte) PMID:14699054
- Gaa: located in, TAS PMID:11785984; IMP (part of epithelial cell; part of inner ear) PMID:15207257; IMP (part of blood vessel endothelial cell; part of inner ear) PMID:15207257; IMP (part of auditory hair cell; part of inner ear) PMID:15207257; 5 more
- Gabarap: located in, IDA PMID:11146101
- Galc: is active in, IBA | located in, TAS PMID:11734583; IEA
- Galns: is active in, IMP PMID:17498992 | located in, ISS; IEA; ISO
- Gba1: located in, IDA PMID:27789271; IEA; ISO
- Ggh: located in, TAS PMID:9756990; ISS; IEA; ISO
- Gimap5: located in, EXP PMID:33956074; IEA
- Gla (galactosidase, alpha): located in, IDA PMID:15629890; ISS; IEA; ISO
- Glb1: is active in, IBA; IEA; ISO | located in, IDA PMID:29514215; ISS; IEA; ISO
- Glmp: is active in, IBA | located in, IDA PMID:19489740; IDA PMID:31661432; IEA; ISO
- Gns: is active in, IBA | located in, IDA PMID:29514215; IDA PMID:33320673; IEA
- Gpc3: located in, IDA PMID:18477453
- Grin2b: located in, IDA PMID:31424425; IEA
- Grn: located in, IDA PMID:27789271; IDA PMID:28073925; IEA; ISO
- Gusb: is active in, IDA PMID:4841576; IDA PMID:9774663 | located in, IDA PMID:29514215; IDA PMID:4841576; IEA
- H2-Aa: located in, IDA PMID:11854359
- H2-DMa: located in, IDA (part of B cell) PMID:11854359; IDA PMID:7584146
- H2-DMb2: located in, IDA (part of B cell) PMID:11854359
- H2-Ob: located in, ISO; IEA
- Hap1: located in, ISS; IEA
- Hexa: is active in, IMP PMID:22451654; IDA PMID:9645704; IBA | located in, IDA (part of B cell) PMID:11854359; IDA (part of epididymis) PMID:9645704; IEA
- Hexb (hexosaminidase B): is active in, IMP PMID:22451654; IDA PMID:8286571; IDA PMID:9774663; IBA | located in, IDA (part of B cell) PMID:11854359; IDA PMID:29514215; ISS; IEA; 1 more
- Hps4: located in, IEA; ISO; ISS PMID:12663659
- Hyal1: is active in, IMP PMID:22451654; IDA PMID:24667601 | located in, ISS; IEA; ISO
- Hyal4: is active in, IEA; ISO PMID:19889881
- Ids: is active in, IMP PMID:16505002; IBA | located in, IDA PMID:15149955; IEA; ISO
- Idua: is active in, IMP PMID:19751987 | located in, ISS; IEA
- Ifi30: is active in, IBA | located in, IDA PMID:11701933; IDA PMID:20538950; IEA; ISO
- Il4i1 (interleukin 4 induced 1): located in, IDA PMID:15383589; IEA
- Irgm1: located in, IDA PMID:20072621
- Irgq: is active in, ISS; IEA; ISO | located in, ISS; IEA
- Itm2c: located in, IDA PMID:14592447; IEA; ISO
- Klhl22: colocalizes with, ISS; IEA; ISO | is active in, ISO | located in, ISS; IEA
- Lamp1: colocalizes with, ISO | is active in, IDA PMID:16249233; IDA PMID:17185018 | located in, IDA (part of liver) PMID:10787428; IDA PMID:11486041; IDA PMID:11854359; IDA PMID:12925704; 20 more
- Lamp2: is active in, IDA PMID:17185018 | located in, IDA (part of columnar/cuboidal epithelial cell; part of collecting duct) PMID:12775715; IDA (part of B cell) PMID:14557411; IDA PMID:16093322; IDA PMID:16399794; 7 more
- Lamp5: located in, IDA PMID:25592972
- Laptm5: located in, IDA (part of helper T cell; part of spleen) PMID:18619870; IDA PMID:20519653; IDA (part of macrophage; existence overlaps cellular response to lipopolysaccharide) PMID:22733818; IDA PMID:22949502; 3 more
- Ldlr: located in, IDA PMID:11092755; ISS; IEA; ISO
- Lgmn: located in, EXP PMID:21292981; IDA PMID:9742219; IEA; ISO
- Lipa: is active in, IDA PMID:21289032; IMP PMID:28402950 | located in, ISS; IEA; ISO
- Lmbrd1: located in, IDA PMID:24078630
- Lrba: located in, IDA PMID:11254716
- Lrrk2: located in, IDA PMID:17120249; IEA; ISO
- Manba: located in, TAS PMID:3447593; IEA
- Mapkap1: is active in, ISS; IEA; ISO
- Marchf1: is active in, IBA | located in, ISO
- Mfsd1: is active in, IBA | located in, IDA PMID:31661432; IDA PMID:32959924
- Mfsd2a: is active in, IEA
- Mfsd8: located in, IDA PMID:20826447; IDA (part of liver) PMID:24423645
- Mlc1: located in, ISO; IEA
- Mt1: located in, IDA PMID:9358851
- Myo5a: colocalizes with, ISO
- Naaa (N-acylethanolamine acid amidase): located in, IDA PMID:29514215; IEA; ISS; ISO
- Napsa: is active in, IBA | located in, IDA (part of kidney epithelial cell; part of alveolar macrophage) PMID:14766755; IEA; ISO
- Ncstn: located in, IDA PMID:25592972; IEA
- Neu1: is active in, IBA; ISO | located in, IDA PMID:9425240; IEA; ISO
- Npc1: is active in, IDA PMID:21289032 | located in, IDA (part of fibroblast) PMID:10787428; IDA (part of liver) PMID:10787428; IDA PMID:21896731; IDA PMID:22065762
- Npc2: is active in, IDA PMID:21289032; ISO | located in, IDA PMID:29514215; ISS; IEA; ISO; 1 more
- Pcyox1: located in, IDA PMID:29514215; ISS; IEA; ISO
- Pde1c: located in, IDA PMID:29860631; IEA
- Pip4k2a: located in, IDA PMID:29727621; IEA
- Pla2g10: located in, EXP PMID:11741598; IEA
- Pla2g15: is active in, IBA | located in, IDA PMID:29514215; ISS; IEA; ISO
- Plaat1: located in, ISS
- Plaat3: located in, IDA PMID:33854238
- Plbd2: located in, IDA (part of fibroblast) PMID:17007843; IDA PMID:17105447
- Pld3: is active in, IEA; ISO | located in, IDA PMID:28128235
- Pld4: is active in, ISS; IEA; ISO | located in, ISS; IEA
- Plekhm2: located in, ISS
- Ppt1: is active in, IBA | located in, IMP (part of CNS neuron (sensu Vertebrata); part of cerebral cortex) PMID:16242638; IDA PMID:19941651; IDA PMID:9685319; ISS; 2 more
- Ppt2: is active in, IBA | located in, IEA
- Prcp: is active in, IBA | located in, IDA PMID:29514215; IEA
- Prss16: is active in, IBA | located in, IDA (part of cortical thymic epithelial cell) PMID:10527559; IEA; ISO
- Prtn3: located in, ISS; IEA
- Psap: is active in, IBA | located in, IDA PMID:12867159; IDA PMID:19732768; IDA PMID:29514215; IEA; 2 more
- Rab10: located in, EXP PMID:30209220; IEA
- Rab12: located in, IDA PMID:21718402
- Rab7 (RAB7, member RAS oncogene family): colocalizes with, ISO | is active in, IDA PMID:29712939; IBA | located in, ISO; ISO PMID:15078902
- Rab7b: is active in, IBA | located in, IDA PMID:17395780; IDA PMID:19587007; IEA; ISO
- Rab9: is active in, IBA | located in, IEA; ISO PMID:15078902
- Ramp3: colocalizes with, IEA; ISO
- Rasef: located in, EXP PMID:38901651; IEA; ISO
- Rictor: is active in, ISS; IEA; ISO
- Rnf152: located in, IEA; ISS; ISO
- Rnf167: is active in, ISS; IEA; ISO
- Rogdi: located in, IDA PMID:40049412; IEA
- Sgsh: located in, TAS PMID:10818207; ISO
- Siae: located in, IDA PMID:29514215; IEA
- Sidt2: is active in, IBA | located in, IDA PMID:27046251; IDA PMID:28277980; IDA PMID:28724756; IEA; 1 more
- Siglecf: located in, IDA PMID:17562860
- Slc11a1: located in, IDA PMID:16905747; IDA (part of dendritic cell) PMID:17620357
- Slc35f6: located in, IDA PMID:16367739
- Slc36a1: located in, ISO; IEA; ISO PMID:11959859
- Smpd1 (sphingomyelin phosphodiesterase 1, acid lysosomal): is active in, IBA; ISO | located in, ISS; IEA; ISO
- Sod1: located in, ISO | part of, IEA
- Spns1: is active in, IMP PMID:36161949 | located in, IEA
- Syt11: located in, IDA (part of bone marrow macrophage) PMID:23303671; IDA (part of astrocyte) PMID:26450452; IDA PMID:28686317
- Syt7: located in, IDA PMID:12925704; IDA PMID:21041449; IDA PMID:25860611; ISO
- Tcirg1: located in, IDA PMID:12672822; IDA PMID:19549681
- Tlr7: located in, IDA PMID:18305481; IEA
- Tlr9 (toll-like receptor 9): located in, IDA PMID:18305481; IDA PMID:18820679; EXP PMID:25917084; IEA
- Tmem106b: located in, IDA (part of cerebral cortex neuron) PMID:25066864; IDA PMID:26370502; IEA; ISO
- Tmem163: is active in, IEA
- Tmem192 (transmembrane protein 192): located in, IDA PMID:28504966; IEA; ISO
- Tmem25: located in, IDA PMID:31424425; IEA
- Tmem9: located in, ISS; IEA; ISO; ISO PMID:12359240
- Tpcn2: located in, IDA PMID:20495006; IDA PMID:25144390; IEA; ISO
- Tpp1: is active in, IBA | located in, IDA PMID:19941651; IEA; ISO; ISS PMID:14609438
- Trpm2: located in, EXP PMID:21753080; IEA; ISO
- Unc13d: located in, EXP PMID:18354201; IEA; ISO
- Unc93b1: is active in, IBA | located in, IDA PMID:18305481; IEA
- Vamp8: located in, IDA PMID:27628032
- Vma22: located in, IDA PMID:16378758; IEA
- Vps11: colocalizes with, ISO | located in, ISO
- Vps33a: is active in, IBA | located in, IDA PMID:27628032
- Vps36: located in, IDA PMID:15755741; IEA; ISO
- Zc3hav1: located in, EXP PMID:23776219; IEA
- Zfyve26: located in, IEA; ISO; ISO PMID:25365221

Genes annotated directly: located in, ISO (25):
Scarb1 Rab14 Ocrl Rnaset2a Tsc2 Kics2 Pld1 Snx1 Psen2 Vps35 Rnaset2b Akr1b7 Stx7 Prdx6b Snx2 Slc11a2 Clta Depdc5 Akr1b10 Hgs Rps6kc1 Fth1 Vps16 Pofut3 Akr1b8

Genes annotated directly: located in, ISS; IEA; ISO (49):
Ada, Arrdc3, Arsk, Atp13a2, Bcl10, C9orf72, Ctbs, Ctsg, Ctsh, Fuca1, Has2, Hck, Hyal2, Il1b, Kcmf1, Lamtor1, Mcoln1, Mcrs1, Meak7, Mfsd12, Mtor, Naga, Nbr1, Pcsk9, Plbd1,
Plekhm1, Rab27a, Rab3a, Rap2a, Rb1cc1, Rptor, Rufy3, Rufy4, Slc38a9, Snx14, Sort1, Sqstm1, Tmem97, Tnfaip8l2, Trim17, Trpv3, Ube2a, Uvrag, Vps13c, Vps41, Wdr45b, Wdr48, Wdr83, Wwox

Genes annotated directly: is active in, IBA | located in, ISS; IEA; ISO (12):
Ctsc Dram2 Epg5 Fyco1 Lamtor4 Lamtor5 Neu4 Rraga Rragb Rragc Tmem175 Tmem59

Genes annotated directly: is active in, IBA (9):
Acp4, Lyst, Man2b1, Man2b2, Neu2, Neu3, Rab9b, Sidt1, Slc17a5

Genes annotated directly: located in, IEA; ISO (37):
Ace, Ankrd27, Atp6ap2, BC051665, Calcrl, Cd164, Chid1, Cltc, Cts3, Cts8, Ctsa, Ctsj, Ctsm, Ctsz, Doc2a, Dtx3l, Gga3, Hpse, Hyal3, Ifnar1, Kcnq1, Lars1, Prdx6, Rab38, Rubcn,
Shkbp1, Snx6, Spg11, Src, Sult1c2, Tfrc, Trim29, Vma21, Vopp1, Vps18, Vps26a, Vps4a

Genes annotated directly: located in, IEA (33):
- Vma12 (vacuolar ATPase assembly factor VMA12)
- Psapl1 (prosaposin-like 1)
- Snx16 (sorting nexin 16)
- Sftpb (surfactant associated protein B)
- Tnfaip3 (tumor necrosis factor, alpha-induced protein 3)
- Ap5z1 (adaptor-related protein complex 5, zeta 1 subunit)
- Tmem79 (transmembrane protein 79)
- Scarb2 (scavenger receptor class B, member 2)
- Cts6 (cathepsin 6)
- Dmxl1 (Dmx-like 1)
- Fnbp1 (formin binding protein 1)
- Chit1 (chitinase 1)
- Rab8a (RAB8A, member RAS oncogene family)
- Ctsll3 (cathepsin L-like 3)
- Insr (insulin receptor)
- Ear4 (eosinophil-associated, ribonuclease A family, member 4)
- Dnase2b (deoxyribonuclease II beta)
- Cryab (crystallin, alpha B)
- Znrf1 (zinc and ring finger 1)
- Mpo (myeloperoxidase)
- Kif2a (kinesin family member 2A)
- Smurf1 (SMAD specific E3 ubiquitin protein ligase 1)
- Gm2a (GM2 ganglioside activator protein)
- Trip10 (thyroid hormone receptor interactor 10)
- Rnase6 (ribonuclease, RNase A family, 6)
- Slc48a1 (solute carrier family 48 (heme transporter), member 1)
- Smurf2 (SMAD specific E3 ubiquitin protein ligase 2)
- Slco2a1 (solute carrier organic anion transporter family, member 2a1)
- Elane (elastase, neutrophil expressed)
- Ctsq (cathepsin Q)
- Sorl1 (sortilin-related receptor, LDLR class A repeats-containing)
- Ctso (cathepsin O)
- Ctsf (cathepsin F)

Genes annotated directly: is active in, IBA | located in, ISS; ISO (4):
- Ap5m1 (adaptor-related protein complex 5, mu 1 subunit)
- Ap5s1 (adaptor-related protein 5 complex, sigma 1 subunit)
- Marchf8 (membrane associated ring-CH-type finger 8)
- Rragd (Ras-related GTP binding D)

Genes annotated directly: located in, ISS; ISO (4):
Abca2 Cd34 Laptm4b Marchf3

Genes annotated directly: is active in, IBA | located in, IEA; ISO (4):
- Dram1 (DNA-damage regulated autophagy modulator 1)
- Vps33b (vacuolar protein sorting 33B)
- Rilp (Rab interacting lysosomal protein)
- Plekhf1 (pleckstrin homology and FYVE domain containing 1)

Shown not to apply (1):
- Slc2a13 (solute carrier family 2 (facilitated glucose transporter), member 13): located in, IDA PMID:14749729

Further genes annotated to more specific terms (296):
Chmp5, Rab30, Ccz1, Pfpl, H2-Q7, Tmem44, Chmp3, Slc2a6, H2-L, Slc30a3, Slc3a2, Hps6, Tbc1d7, Slc39a8, Defa38, Slc66a1, Ap1s1, Bri3, Litafd, M6pr, Ifitm7, Mitf, Slc38a7, Fasl, Osbpl11,
Rnf183, Gpr137c, Atp6v1g1, Gimap3, Mpeg1, Gpr137b, Gzmn, Slc12a9, Defa39, Tpsab1, Pdgfrb, Clnk, Spag9, Sppl2b, Lamp3, Chmp6, Gpr143, Tecpr1, Ap1b1, Kptn, Marchf9, Rheb, Atp10b, Defa21, Ocln,
Map1lc3b, Tspan1, H2-DMb1, Sppl2a, Snrnp70, Mlst8, Hgsnat, Klc2, Ubxn6, Sppl2c, Slc39a14, Stx3, Slc37a3, Traf3ip3, Stx17, Vps13a, Gzmc, H2-M2, H2-Ab1, Pla2g5, AY761185, Tmem9b, Ifitm6, P2rx4, Tmem106a,
Gzma, Slc7a14, Clcn3, H2-Ea, Minar2, Chmp1b, H2-Q2, Cxcr2, Nkg7, B2m, Slc49a4, Bloc1s1, Ostm1, Ap1s2, H2-Q1, Spata31, Ifitm1, Ffar4, Cubn, Sesn2, Ap1s3, Gzmb, Tmem165, Tial1, Nsg2,
Pla2g4e, Slc29a3, Svip, Mmd, Chmp2a, Osbpl9, Rnf13, Oca2, Slc9b2, H2-D1, Tmem150c, Tsc1, Acp3, Lrrc8e, Pgap6, H2-M10.1, Rab39b, Sar1b, Lamtor3, Snap23, Rnf19b, Abhd6, Slc7a11, Prss57, Stxbp2,
H2-Q4, Atp6v1d, Slc15a3, Gfap, Map1lc3a, Szt2, Clcn4, Mreg, Tm6sf1, Clec16a, Entpd4, Pip4p2, Atp6v0c, Serpinb1a, Clcn7, Anxa6, Tmem63a, H2-Q10, Calr, Naglu, Abcd1, Ap1m1, Atp1a1, Borcs8, Tasl,
Seh1l, Arf6, Akr1b1, Arf5, Gzme, Tmem63c, Slc31a2, Prf1, Slc26a11, Ifitm3, Tm9sf1, Chmp7, Atp6ap1, Serpinb1c, Slc30a10, Vamp7, Gzmd, Laptm4a, H2-Eb2, Sec13, Tfeb, Lrrc8a, Adam8, Gnptab, H2-T23,
Treml4, Ncoa4, Slc36a4, Mgl2, Slc15a4, Anxa1, Tpcn1, Fcmr, Tmbim1, Sar1a, Tmem63b, Prkcd, Spaar, H2-Q6, Wdr59, Mios, Myo7a, H2-Oa, Clec10a, Wdr24, H2-Q8, Atraid, Defa35, Vps39, Gzmf,
Atp6v0d1, Cdip1, Nos1, Slc17a9, Chmp1a, Ifitm2, Wdr81, Psen1, Znrf2, Tmem45b, Tm4sf5, Atg16l1, H2-M3, Slc30a2, Defa22, Hsp90ab1, Ftl1, Crhbp, H2-M10.4, Flcn, Rab39a, Borcs6, Defa4, Arf1, Slc7a5,
Srgn, Defa-rs2, Snapin, Eva1a, Chmp4b, Atp1b1, Tfe3, Clcn5, Gpr137, Spaca7, Tmem74, Uba1, Tab2, Lamtor2, Clcn6, Anxa11, Sphk2, Vps13b, Abcb6, Fnip2, Slc30a4, Nsg1, Tmem203, Atxn3, Deptor,
Rmc1, Nppa, Chmp4c, Sting1, Kxd1, Zp3r, Pik3c3, Tm4sf19, Ap1g1, Defa41, Nprl3, Itfg2, Rab44, Trim23, Fnip1, H2-K1, Mcoln3, Calr4, Litaf, Mcoln2, Nprl2, Kcnk6, Gpr155, Osbpl10, Prmt1,
Hspa8, Marchf2, Kif5b, Abcd4, Arl8a, Mroh1, H2-M10.2, Anxa2, Slc46a3, Pip4p1, Abca3, Serpinb1b, Slc45a1, Vti1b, Defa20, Gnptg, Atp6v0d2, H2-Eb1, Atp6v1e1, Stx8, Gzmg
